Organism: Homo sapiens
Source: Gene Ontology annotations
Aspect: molecular function
Evidence codes: EXP inferred from experiment; IBA biological aspect of ancestor; IDA direct assay; IEA electronic annotation; IMP mutant phenotype

Genes annotated directly (1):
- PLOD3 (procollagen-lysine,2-oxoglutarate 5-dioxygenase 3): enables, IMP PMID:10934207; EXP PMID:11896059; EXP PMID:11956192; EXP PMID:12475640; 5 more

Shown not to apply (2):
- PLOD2 (procollagen-lysine,2-oxoglutarate 5-dioxygenase 2): enables, IDA PMID:10934207
- PLOD1 (procollagen-lysine,2-oxoglutarate 5-dioxygenase 1): enables, IDA PMID:10934207

GO term: procollagen glucosyltransferase activity
Catalysis of the reaction: UDP-glucose + 5-(D-galactosyloxy)-L-lysine-procollagen = UDP + 1,2-D-glucosyl-5-D-(galactosyloxy)-L-lysine-procollagen.
Identifier: GO:0033823
Parent terms: is a glucosyltransferase activity; is a catalytic activity, acting on a protein
